Organism: Macaca mulatta
Source: Gene Ontology annotations
Aspect: cellular component
Evidence codes: IBA biological aspect of ancestor; IEA electronic annotation

Genes annotated directly (4):
- HCN1: part of, IEA; IBA
- HCN2: part of, IBA; IEA
- HCN3: part of, IBA; IEA
- HCN4: part of, IBA; IEA

GO term: HCN channel complex
A cation ion channel with a preference for K+ over Na+ ions, which is activated by membrane hyperpolarization, and consists of a tetramer of HCN family members. Some members of this family (HCN1, HCN2 and HCN4) are also activated when cAMP binds to their cyclic nucleotide binding domain (CNBD). Channel complexes of this family play an important role in the control of pacemaker activity in the heart.
Identifier: GO:0098855
Synonyms: K/Na hyperpolarization-activated cyclic nucleotide-gated channel complex; potassium/sodium hyperpolarization-activated cyclic nucleotide-gated channel complex
Parent terms: is a voltage-gated potassium channel complex
